Ceratodon purpureus: curated Gene Ontology annotations
Source: UniProt-GOA
Evidence codes: EXP inferred from experiment; IDA direct assay

acyl-CoA 6-desaturase activity (molecular function, GO:0016213)
- des6 (Cytochrome b5 heme-binding domain-containing protein): enables, IDA PMID:10848999

delta6-acyl-lipid desaturase activity (molecular function, GO:0102865)
- Q9LEN0 (Bifunctional delta 6-fatty acyl acetylenase/desaturase): enables, EXP PMID:10848999
